microRNA set: microtubule-based process (GO:0007017)
Species: Mus musculus
Database: miEAA, GO Annotations indirect mature

microRNAs (44):
mmu-miR-105, mmu-miR-1195, mmu-miR-1199-5p, mmu-miR-136-5p, mmu-miR-146a-5p, mmu-miR-149-5p, mmu-miR-150-5p, mmu-miR-15a-5p, mmu-miR-181a-5p, mmu-miR-1971, mmu-miR-1981-5p, mmu-miR-200a-3p, mmu-miR-200b-3p, mmu-miR-223-3p, mmu-miR-24-3p, mmu-miR-26a-5p, mmu-miR-291a-3p, mmu-miR-294-3p, mmu-miR-295-3p, mmu-miR-298-5p, mmu-miR-301b-3p, mmu-miR-302a-3p, mmu-miR-302b-3p, mmu-miR-302d-3p, mmu-miR-3089-5p,
mmu-miR-30e-5p, mmu-miR-3110-5p, mmu-miR-340-5p, mmu-miR-34b-5p, mmu-miR-3572-3p, mmu-miR-425-5p, mmu-miR-466a-3p, mmu-miR-466d-3p, mmu-miR-5125, mmu-miR-5127, mmu-miR-541-5p, mmu-miR-590-3p, mmu-miR-665-3p, mmu-miR-669b-5p, mmu-miR-669f-3p, mmu-miR-709, mmu-miR-7b-5p, mmu-miR-876-5p, mmu-miR-9-5p
